Organism: Homo sapiens
Source: Harmonizome dataset DisGeNET Gene-Phenotype Associations
Set type: phenotype
Association: gene-phenotype associations curated from genetic association studies
Measurement: genetic association by data aggregation from genome-wide association and other genetic association studies

Genes (36):
ABCC8, ACTA2, AQP2, AVPR2, CDKN1A, CFTR, CYP11A1, CYP11B1, CYP11B2, ELN, FBN1, FOXE3, FSHR, GCK, HSD3B2, INS, KCNJ11, LOX, MAT2A, MFAP5, MMP2, MYH11, MYLK, MYO5B, NTS,
PDX1, PLAGL1, PRKG1, SMAD3, STAT3, STX3, TGFB2, TGFB3, TGFBR1, TGFBR2, ZFP57

Set: Hypovolemia
An decrease in the amount of intravascular fluid, particularly in the volume of the circulating blood. (Human Phenotype Ontology, HP_0011106)
Link: https://www.disgenet.org/browser/0/1/0/C0546884
